Organism: Homo sapiens
Source: GenCC gene-disease validity submissions

Genes (1):
- MPZ (myelin protein zero): supportive (autosomal dominant, Orphanet) PMID:22704856

Disease: autosomal dominant intermediate Charcot-Marie-Tooth disease with neuropathic pain
Identifier: MONDO:0017937
